axillary shoot meristem initiation
Arabidopsis thaliana, Gene Ontology annotations

A developmental process that results in the initiation of an axillary shoot meristem. An axillary shoot meristem is a shoot meristem formed in the axil of a leaf.

Identifier: GO:0090506
Parent terms: is a meristem initiation; part of secondary shoot formation
Aspect: biological process
Evidence codes: IBA biological aspect of ancestor; IDA direct assay; IGI genetic interaction; IMP mutant phenotype

Genes annotated directly (9):
- AT5G01305 (transcription factor bHLH140-like protein): acts upstream of or within, IGI with LAS, MYB37 PMID:22372440; IMP PMID:22372440
- CLE41 (CLAVATA3/ESR-RELATED 41): acts upstream of or within, IDA PMID:21693505
- CLE42 (CLAVATA3/ESR-RELATED 42): acts upstream of or within, IDA PMID:21693505
- CLE44 (CLAVATA3/ESR-RELATED 44): acts upstream of or within, IDA PMID:21693505
- LAS (GRAS family transcription factor): acts upstream of or within, IGI with AT5G01305, MYB37 PMID:22372440 | involved in, IBA
- MYB37 (myb domain protein 37): acts upstream of or within, IGI with LAS, AT5G01305 PMID:22372440
- RPS10B (RNA binding Plectin/S10 domain-containing protein): acts upstream of or within, IGI with MAX2 PMID:22963533
- RR1 (response regulator 1): acts upstream of or within, IMP PMID:28389585
- WUS (Homeodomain-like superfamily protein): acts upstream of or within, IMP PMID:28389585 | involved in, IBA
